# nuclear type mitochondrial complex I deficiency 16

Organism: Homo sapiens
Source: Alliance of Genome Resources disease annotations
Evidence codes: IAGP association of genotype and phenotype

A nuclear type mitochondrial complex I deficiency that has material basis in homozygous or compound heterozygous mutation in the NDUFAF5 gene on chromosome 20p12.1.

Associated genes (1):
- NDUFAF5 (NADH:ubiquinone oxidoreductase complex assembly factor 5): implicated, IAGP

Identifier: DOID:0112096
Synonyms: MC1DN16; NDUFAF5-RELATED CONDITION
Parent terms: is a autosomal recessive disease; is a nuclear type mitochondrial complex I deficiency
